ZNF32 (zinc finger protein 32)
Homo sapiens, ChEA3 tissue library, prostate

Content: genes co-expressed with the factor in samples of this tissue

Co-expressed genes (300):
CDIPTOSP, GABARAP, LRRC75A, TMEM256, MRPL40, TMEM141, IMP3, POLDIP2, GCSHP5, ECHDC3, ZDHHC4, ATP5F1C, NDUFS3, TLE6, ZNF511, KRT10-AS1, MB, SNRPN, CSAG3, PRDX3, NDUFV2P1, MED11, AARSD1, EMC9, RPL27,
KCNE2, COA4, ECHS1, SURF1, SKIC8, RPS18, MYG1, COQ9, NDUFA7, SYNE4, ATP6V1F, HINT2, CLDND2, RSPH14, PRDX2, GOLGA2P8, RPS13, RPL29, PGAP2, UBB, MAGEA2, EIF4EBP3, COX6B1, NDUFB4, MTCH2,
PHYH, RP5-1028K7.3, OXLD1, TTLL1, YIF1B, RP11-178C3.1, ACY1, FANCF, RSL24D1, RPL22L1, NBEAP3, RPL17, RPL19, ASNSP1, CUEDC2, RP11-27I1.4, NDUFV2, MAGEA3, PCCB, ENHO, LAMTOR1, CBY1, MRPL16, ACOT1, ETFA,
RPL7A, ECH1, SMCO4, RP11-266L9.4, MRPL54, NUDT8, MAGEA12, NUDT2, ZNF232, PRKAG1, TMX2, COX7B, IGHE, ABCC6P1, PNMA6A, COPZ1, CRYL1, AP1M2, UQCRFS1, ADCK2, TMEM179B, MAGEA6, MRPL24, OVCA2, MPDU1,
CSAG1, ACOT2, STEAP1, ATP5MC2, COQ5, LYPD8, GAMT, NDN, UQCR11, ADPRHL1, RAB3A, FAU, ATP5MK, NDUFB11, SAT2, CYB5A, PEBP1, ANTXRL, FAM162A, ETV2, ATP6V0E2, MRPL17, BEX3, EID1, KIAA1191,
TRUB1, PCBD1, NCBP2L, MRPL49, RPP25L, UQCRC2, ST7, MRPL36, PRAC2, CDK5, TST, HSPA14, BSCL2, RBM4, NDUFA1, FAM174C, SLC25A11, TXN2, SLC25A10, EIF3K, C9orf43, COMMD7, COX8A, ZNF883, COPS7A,
TSPAN33, SMKR1, METTL26, MLX, ITGAE, RPS14, PIERCE1, SEC61B, SNUPN, HSD17B8, MBLAC1, MORF4L2, PYCR1, NARS2, AHCY, DYNLRB2, PSMD10, SNU13, RPL36A, SSR4, PEX16, TNFSF13, NDUFAB1, ARPIN-AP3S2, RPS19BP1,
SLC50A1, PYM1, COX5A, CSAG2, TIMM9, MAGEF1, AMZ2, PSMA1, MRPS33, C15orf61, CCDC167, FMC1, ATP5MF, TSSK1A, RPL10A, RTN4RL2, LYPLAL1, GHITM, SPG21, EIF3M, TZMP1, ABCC6P2, RPL39, NDUFA8, ANAPC13,
RPS10P5, HMBS, COX6A1, UBE2L3, AKTIP, PIERCE2, NIPSNAP1, RPL23, PSMD13, HRC, NAA38, MSRB2, MT1DP, DPCD, MRPL18, PTPMT1, C11orf98, PPIB, GTF2H2B, ALOX15, PEX12, SRP14, C19orf53, AP1S1, SMIM10L2A,
SERF2, DAP3, DEXI, HDDC3, LYSET, SLC25A1P5, RPL3, VMA12, CWC15, ACAT1, DIPK1B, MLST8, ZNF174, SMIM45, UBL5, RPS15, TMEM183A, HAX1, HIGD2A, GATD3, MORN4, VPS25, OCIAD1, THNSL1, SCOC,
MRPL51, NEIL2, SNRPD3, DHRS4L2, MRPL45, ELL3, MRPL46, TCTN3, RHOXF1P1, NDUFB10, CDPF1, RPL27A, HINT1, CENPBD1P, EIF3F, ETFRF1, MRPS27, C1QBP, STK32C, AP003419.11, ALDH18A1, AIMP2, CCDC106, TUT1, PLGRKT,
RPS15A, TMEM258, NOP10, B4GAT1, AGK, CHCHD2, RRAGA, ATP5PO, PCK2, C5orf15, FAM120AOS, SNAPC5, NACA, PAIP2, NUDT14, ZNF287, COA3, MCTS1, SDHAF3, DNAL4, GRHPR, SMIM19, PEX11G, MID1IP1, MRPL38
